Kinase: NEK1 (NIMA related kinase 1)
Species: Homo sapiens
Database: KEA3, The Kinase Library library
Content: substrates predicted from peptide-array kinase motifs

Predicted substrates (864):
RAPH1, AGAP2, RGPD8, PURA, CDCA7, DDX27, APTX, ESYT2, LUZP1, BCAR3, SEPTIN7, SACK1H, AURKA, RAF1, DSCAM, KCNQ2, TAOK2, MAFG, ARPC4, FRYL, FLII, AKNA, MAGEA11, ATXN1L, KHDRBS1,
POLDIP2, RPA2, COL6A5, NUAK1, GSDME, MCTS1, NUSAP1, PGM2, SCN1A, KIF13A, TRPV4, CDCA8, CTNNB1, HNRNPA3, MTCL2, FOXG1, GPI, PAK6, HNRNPA1, CAMK2B, NHERF1, MAP3K7, LARP1, CACNA2D4, JARID2,
CEP135, RGPD2, LRRK2, ABCC4, MIDEAS, AP1M2, BRCA2, KAT7, DLG1, DOCK5, SLK, SRRM2, FBXO38, AKT2, RACGAP1, LPIN2, MYBPC2, MYO18A, MICALL1, RBBP8NL, PRKACB, NCDN, ARPC4-TTLL3, TNRC6B, VAC14,
KATNA1, TERF2IP, CEP97, SPEG, BNIP3, RICTOR, CASR, TMEM237, EXPH5, BUB1, CASP8AP2, PYM1, TBC1D4, KCTD15, SLC25A12, PFKFB2, PBRM1, DUS3L, YAP1, PSMF1, GPATCH8, CDCA3, ULK1, EP400, MOB1A,
KCNQ3, PDLIM5, ATRX, KIAA1671, CDAN1, CBL, ELMO2, VTN, ZNF592, KCNN4, NFIC, DES, IL2RA, FANCA, AFDN, PMPCB, TRIR, TICRR, SEC23A, BTK, WDR62, TUBA3E, SETD1A, UBXN1, ADRA1D,
TBC1D10C, CAMSAP2, HS1BP3, NDRG1, EOMES, KCNA5, DOP1B, ATN1, NUP133, VDR, PELI2, HIF1A, ABI1, RGL2, GSK3A, NUP93, ARAP3, JPH2, UBA1, CRTC3, SIK2, FERMT3, RAI1, PKP3, SCAF11,
SEPHS1, CASP3, CORO1A, CASS4, MTMR10, PAK4, PRC1, SBNO1, GIT1, EDC4, MOB1B, SRCAP, PPP2R5D, PACSIN2, PNP, ADAM10, FBXO30, BICD2, FAM117B, GPR37, CLK4, CCT3, ITGB4, CAMK2A, SH3RF3,
RPS28, OGFR, LPP, COBL, PARK7, CINP, CDKN1A, ANK3, RIF1, ADRA2A, SH3PXD2B, SYT6, CLIP1, MAP1LC3B, PRKACG, TBXA2R, TTF1, EPRS1, TNNI3, RGPD1, PKN1, NOSIP, PLEKHA7, CHAF1B, MIS18BP1,
CRIP1, HRH1, EAF1, MYH1, PREX1, CPOX, PATZ1, MYOD1, CREB3L1, PHACTR4, DAPP1, ZNF407, GTF3C2, PUM1, PPP1CC, CLDN18, OSBPL6, ASAP1, ACIN1, HABP4, PALS1, MYL9, LRRFIP1, PRKAA1, EIF1,
PKP1, HAUS8, SRGAP2, UTP25, VDAC2, TRPM7, HASPIN, STON2, ABCA8, VRK1, TTN, PEAK1, TP53, LRRC8A, NPR1, LLGL2, STK26, TPI1, RNF31, ACLY, LDB1, CSNK1D, TXLNA, KNOP1, ROCK1,
SH3BP5L, MAP3K2, MRTFA, EPS8L1, TOR1AIP1, DMWD, TJAP1, BAIAP2L1, DDX10, TRIP12, SMCR8, SBF1, PLCH1, TP53BP1, ABI2, HSP90B1, SNAP23, MACF1, STK38L, SLC44A2, HSF4, RAB3GAP1, SOCS6, PRDX1, RASGRF2,
SACK1F, DIP2C, LUC7L2, HCN1, NLGN4X, LPAR2, ELF1, FCGR2A, KRT18, NAV2, CEACAM1, LSM14A, TVP23B, NCAPH, GEMIN8, TAOK1, MYO1G, PHF12, SLC25A13, RAP1GAP, MTSS1, RING1, ZC3H11B, PLA2G4A, ZFYVE28,
PC, PLEK, EVA1B, ECE1, AHNAK, PA2G4, DGAT1, DIP2A, MYH14, MAP3K3, CLK2, SSH2, NCAPD3, ARHGAP6, SASH1, FSCN1, ZYX, IRX2, ADCY2, ERBB2, SLC12A2, SRRM1, GNA15, RGCC, PRR12,
SAMD14, NOL6, ARPP21, RASSF8, CCDC9B, MAD1L1, MADD, PYGO2, CHAF1A, AURKC, BLM, EIF4EBP2, EPHA3, P2RX3, ENPP3, KIAA1217, PPFIBP1, TRPV6, MARK3, HAUS6, MKI67, BTG1, PIK3R4, PRPF8, MYH7,
ARMC1, NCF4, MYG1, JMJD6, ACTA1, DCBLD1, FRAS1, MYH4, EEF2K, USP24, MAPRE2, PHLDB2, TRA2B, SMTN, CNNM3, RREB1, PIP4K2A, ARHGAP35, RRAS, ORAI1, RCC2, ANXA1, MAP4K1, BICDL2, EDNRA,
HSPB8, FAM169A, CLK1, CHAMP1, ECT2, SFRP4, XRCC4, HDAC4, CMKLR1, CAV1, RGPD3, UCKL1, AKAP12, PHF3, EFNB1, ZC3H10, ZFHX4, BIN2, SLC31A1, SH3PXD2A, AP1M1, CARMIL2, DIP2B, DCLRE1C, SRF,
STK11, SATB1, PRP4K, ERBIN, PMVK, STK24, LIMS1, CLSPN, PDE4B, MRE11, CSNK1E, BRAF, RBMXL1, CAPZB, ARF1, KCTD10, AGL, ZDHHC8, CHEK2, KIAA1549L, POF1B, ACTG2, RAN, ACTA2, ACTG1,
IRS1, KCNAB2, G6PD, CCDC85C, TMEM169, PTPN6, STIM2, CARD9, CABLES1, HNRNPL, USP9X, SYK, BANK1, DNM1L, ZC3H13, ATXN2L, PLEC, LCP2, PRLR, ASIC2, PITPNA, ARF3, MAPKAPK3, SIAH1, MYH3,
MIGA2, CDKN2A, RFX7, CFAP45, MDM4, TRIM28, KCNJ12, ARHGAP17, PRKG1, LDHA, EIF2AK4, CTNND1, INCENP, EFNB2, ZNF687, GMNN, CYTH3, SLC5A6, PLD1, ANKHD1, PHLPP1, MSH6, BCL11B, COQ7, DCBLD2,
AMPD1, KCNQ1, MAP7D3, FHOD1, HELLS, SHROOM3, LRCH1, SPATA31H1, PPFIBP2, DOK3, MOB3A, NHSL3, NFATC2, GIPC3, ADRB2, MYO3A, AMOTL2, TBC1D5, ARHGEF2, HSD17B4, PCIF1, TUBA3C, MAP1A, VIM, TNIK,
PTTG1, DSG2, EIF4EBP1, KIF20A, PLP1, RAB5B, AURKB, ARHGEF10, TMEM201, ATOX1, LRCH2, PELI1, STK10, PARVA, RBM14, CCT6A, FXYD1, PARVB, EIF4E, STK4, PKP2, MARCHF7, AK2, TAMALIN, CDK11B,
MTSS2, PASK, FOXK1, CLCN1, MAPRE1, TGFB1I1, RGPD6, LSP1, SLC49A4, DENND1B, BRD2, E4F1, EEF1A1, NCKAP1L, CD5, PUS7, TUBB1, CASKIN2, MINK1, BDKRB2, TTC7A, CAPN1, GLO1, RHPN2, MYO10,
PRAM1, SIT1, CDK11A, MYH13, ABLIM1, ATP5F1A, HSP90AA1, XRCC6, AGMO, SLC35F6, AMOTL1, ZCCHC17, GRK4, SIK3, MEPCE, MCPH1, CEP43, PCYT1A, RGPD4, MAPK15, EPB41L4B, GPR15, TMEM87B, NR3C1, UBR5,
CD36, NUCKS1, TRRAP, TUBA4A, PLD2, LPAR1, PDE3A, PUM2, TUBA3D, SUPT6H, CDV3, KCNQ4, CTTNBP2NL, CYLD, PLEKHA5, PCM1, CGN, GRIN1, SCNM1, TMEM119, OBSCN, TCOF1, SORBS2, PPAN-P2RY11, MAPKAPK2,
LATS2, SLC12A7, RANBP2, AKAP5, NSFL1C, OBI1, EPS8L2, CASKIN1, CENPT, PINK1, LTB4R, TSC2, PRPF31, SENP3, MASTL, DVL3, ARHGEF11, PRR5L, CENPC, MDC1, SNRPA1, ANK2, NR1I2, RBMX, EEF1A2,
CLASRP, MAP4K2, BORCS6, CACNA1B, KCNK3, CLASP1, ATP11C, LRBA, CSNK2B, MED29, SAFB2, CYP2E1, MYOM1, ZNF335, PITPNM1, SYNPO2, ZNF777, VCL, ZBTB7A, REPS1, CYP4F3, LMNA, METTL3, PIK3R1, TGM3,
ZC3H11A, PGM1, ABI3, PHLDB1, ILK, JUP, PTPN23, SNAP25, PTGDR2, DAPK3, EPS15L1, RPL4, SLC12A3, RACK1, CTDSPL2, DOCK10, CACYBP, ASPSCR1, NUMA1, NONO, DDX17, PPP1R13L, ARVCF, TNFRSF4, EEF1G,
DLG4, HELZ, PLPP2, VAPA, ADAR, INSIG1, DENND1A, NUP35, SCARB2, DRD2, CCDC88A, VDAC3, VDAC1, PI4KA, CCT8, RALGAPA2, TNS3, EPHA2, FLOT1, HNRNPA1L2, MBTD1, CYP3A4, BUD23, ATM, NHSL1,
PRDX5, ACTR2, CNN1, RPS14, HDAC7, VRK2, SF3B1, TUBA1C, ZBTB10, FLNC, EPS8, PPP1R12C, LRFN1, PPP1R14D, AKT1, SBF2, NDE1, SYDE1, RPA1, PRRC2B, TIRAP, GAK, COPRS, PDCD10, ANAPC1,
NUAK2, MYH9, EGFR, PPP1R12A, TAF1C, TANC1, TARS1, MYBPH, INF2, MAP3K11, DOCK7, NOP2, KCNK12, TNNT2, CAMK2D, RGPD5, LATS1, ATP11A, ITSN2, SHB, DUT, TNS2, MYH6, IFI16, NUFIP2,
PRRC2C, ATF2, KTN1, ACTC1, ATXN2, SCAND1, TUBA1B, NR1I3, PALM2AKAP2, PRKACA, DSP, ANLN, CAPN13, DOCK2, ENSA, SEC16A, DAB2IP, TUBA1A, PAK1, KCNJ1, DHCR24, ACTB, KIF23, MYH2, LIX1L,
CIC, CDC42EP4, LIMK2, JPH1, TMEM245, BAP1, EYA3, FRMD4B, GARRE1, S1PR1, TYRO3, EIF4EBP3, SH2D4B, SUCLG1, SHC1, PRDM2, MSX2, POLR1G, CREBBP, FOXC2, GIPC1, TRIM24, STK38, FGF1, ATXN1,
RIPOR3, PPAN, P4HA1, ADGRE5, RPL18, CENPU, ZNF106, GCLM, FRK, VHL, PELP1, CDC42EP1, GMPR2, STIM1, KIF4A, NUMB, CARHSP1, CIT, AGTR1, RPRD2, CYFIP1, LMNB2, PKP4, SYNPO, MAP7D1,
LETM1, CYTH2, NES, RET, CNOT12, LMO7, CFAP410, RASA1, CBX3, RAB44, PPP2R5C, RPL5, EHMT2, WDR11, NF1, HSP90AB1, UTP15, SYNM, MAP3K9, AQP2, GTF2F1, TJP1, DTNA, MAP3K20, PTPN18,
PDE4DIP, NPM1, CLCN7, UBAP1, WAC, PPIP5K1, MTMR3, EIF2AK2, EIF4G1, KIF3A, EIF1B, MYH8, MICAL3, PRKAA2
